Organism: Rattus norvegicus
Source: DrugCentral

Targets (18):
- Gabrg3 (gamma-aminobutyric acid type A receptor subunit gamma 3): pIC50 7.59; ion channel
- Gabrb1 (gamma-aminobutyric acid type A receptor subunit beta1): pIC50 7.59; ion channel
- Gabrb2 (gamma-aminobutyric acid type A receptor subunit beta 2): pIC50 7.59; ion channel
- Gabra3 (gamma-aminobutyric acid type A receptor subunit alpha 3): pIC50 7.59; ion channel
- Abcb11 (ATP binding cassette subfamily B member 11): pIC50 4.64; transporter
- Gabrg1 (gamma-aminobutyric acid type A receptor subunit gamma 1): pIC50 7.59; ion channel
- Gabrb3 (gamma-aminobutyric acid type A receptor subunit beta 3): pIC50 7.59; ion channel
- Gabre (gamma-aminobutyric acid type A receptor subunit epsilon): pIC50 7.59; ion channel
- Tspo (translocator protein): pKi 9.3; membrane receptor
- Gabra6 (gamma-aminobutyric acid type A receptor subunit alpha6): pIC50 7.59; ion channel
- Gabrq (gamma-aminobutyric acid type A receptor subunit theta): pIC50 7.59; ion channel
- Gabrd (gamma-aminobutyric acid type A receptor subunit delta): pIC50 7.59; ion channel
- Gabra1 (gamma-aminobutyric acid type A receptor subunit alpha 1): pIC50 7.59; ion channel
- Gabrg2 (gamma-aminobutyric acid type A receptor subunit gamma 2): pIC50 7.59; ion channel
- Gabra2 (gamma-aminobutyric acid type A receptor subunit alpha 2): pIC50 7.59; ion channel
- Gabra4 (gamma-aminobutyric acid type A receptor subunit alpha 4): pIC50 7.59; ion channel
- Gabra5 (gamma-aminobutyric acid type A receptor subunit alpha 5): pIC50 7.59; ion channel
- Gabrp (gamma-aminobutyric acid type A receptor subunit pi): pIC50 7.59; ion channel

Compound: alpidem
